GO term: transmembrane transport
Species: Homo sapiens
Database: Gene Ontology annotations
Description: The process in which a solute is transported across a lipid bilayer, from one side of a membrane to the other.
Identifier: GO:0055085
Synonyms: membrane transport
Parent terms: is a transport; is a cellular process
Child terms with annotated genes: sulfite transmembrane transport (1); amino acid transmembrane transport (96); xenobiotic transmembrane transport (18); nitrate transmembrane transport (3); nucleotide-sugar transmembrane transport (14); polyol transmembrane transport (12); tetracycline transmembrane transport (1); carbohydrate transmembrane transport (52); monoatomic ion transmembrane transport (838); vacuolar transmembrane transport (13); carbon dioxide transmembrane transport (5); sterol transmembrane transport (1); phosphate ion transmembrane transport (15); borate transmembrane transport (1); vitamin transmembrane transport (19); oligopeptide transmembrane transport (14); RNA import into mitochondrion (5); alkanesulfonate transmembrane transport (8); sodium-dependent organic anion transport (1); sodium-independent organic anion transport (18); azole transmembrane transport (15); xenobiotic export from cell (16); cytosol to endoplasmic reticulum transport (5); sodium-dependent organic cation transport (1); protein transmembrane transport (70); urea transmembrane transport (8); ammonium transmembrane transport (11); methylammonium transmembrane transport (2); purine-containing compound transmembrane transport (41); pyrimidine-containing compound transmembrane transport (16); hydrogen peroxide transmembrane transport (4); plasma membrane selenite transport (1); import across plasma membrane (189); export across plasma membrane (68); cytosol to Golgi apparatus transport (4); nucleoside transmembrane transport (8); nucleotide transmembrane transport (29); arsenate ion transmembrane transport (1); S-adenosyl-L-methionine transmembrane transport (1); polyamine transmembrane transport (10); sulfate transmembrane transport (16); carnitine transmembrane transport (8); O-acyl-L-carnitine transmembrane transport (2); carboxylic acid transmembrane transport (136); mitochondrial transmembrane transport (52)
Aspect: biological process
Further genes annotated only to more specific terms: 705
Evidence codes: IBA biological aspect of ancestor; IDA direct assay; IEA electronic annotation; IMP mutant phenotype; ISS sequence or structural similarity; NAS non-traceable author statement; TAS traceable author statement

Genes annotated directly (48):
- HTR3C (5-hydroxytryptamine receptor 3C): involved in, IDA PMID:17392525
- FXYD2 (FXYD domain containing ion transport regulator 2): involved in, ISS
- SLC29A4 (solute carrier family 29 member 4): involved in, IDA (has target start location external side of plasma membrane; has target end location cytoplasmic side of plasma membrane; has input (R)-N-Methylsalsolinol; has target start location external side of plasma membrane; has target end location cytoplasmic side of plasma membrane) PMID:26376205; IDA (has target start location external side of plasma membrane; has target end location cytoplasmic side of plasma membrane; has input N-methyl-4-phenylpyridinium) PMID:26376205; IEA
- SLC67A1 (solute carrier family 67 member 1): involved in, NAS PMID:9744804; IEA
- SLC4A4 (solute carrier family 4 member 4): involved in, IMP PMID:29500354; IBA
- SLC47A2 (solute carrier family 47 member 2): involved in, IDA PMID:16807400; IEA
- PKD2L1 (polycystin 2 like 1, transient receptor potential cation channel): involved in, IDA PMID:30004384; IEA
- SLC22A3 (solute carrier family 22 member 3): acts upstream of or within, IDA PMID:10966924; IDA PMID:16024787 | involved in, IDA (has target start location external side of plasma membrane; has target end location cytoplasmic side of plasma membrane; has input N-methyl-4-phenylpyridinium; part of cellular detoxification) PMID:22806583; IDA (has target start location external side of plasma membrane; has target end location cytoplasmic side of plasma membrane; has input N-methyl-4-phenylpyridinium; part of cellular detoxification; part of xenobiotic transport) PMID:24291757; IEA; ISS (has target start location external side of plasma membrane; has target end location cytoplasmic side of plasma membrane; has input p-aminohippurate); 1 more
- ABCG2 (ATP binding cassette subfamily G member 2 (JR blood group)): involved in, IMP PMID:28554189; IMP PMID:30405239; ISS (has input mitoxantrone; part of xenobiotic transport across blood-brain barrier)
- SLCO1A2 (solute carrier organic anion transporter family member 1A2): involved in, TAS PMID:9007731; IEA
- ABCC11 (ATP binding cassette subfamily C member 11): involved in, IDA PMID:15537867; IDA PMID:16359813; TAS; IEA; 1 more
- SLC22A16 (solute carrier family 22 member 16): acts upstream of or within, IDA PMID:15963465 | involved in, IDA PMID:12089149; IDA PMID:20037140; IEA; IBA
- ABCC8 (ATP binding cassette subfamily C member 8): involved in, IEA; ISS (has input rubidium(1+)); IBA
- ABCD4 (ATP binding cassette subfamily D member 4): involved in, NAS PMID:9266848; IEA
- SLC44A1 (solute carrier family 44 member 1): involved in, IDA (occurs in monocyte) PMID:16319125; IMP PMID:20410607; IEA; IBA
- SLC22A7 (solute carrier family 22 member 7): involved in, TAS PMID:9650585; TAS; IEA
- PKD2 (polycystin 2, transient receptor potential cation channel): involved in, IMP PMID:29899465
- HTR3E (5-hydroxytryptamine receptor 3E): involved in, IDA PMID:17392525
- SLCO2B1 (solute carrier organic anion transporter family member 2B1): involved in, IDA (has input estrone 3-sulfate) PMID:12724351; IDA PMID:22021325; IMP (has input estrone 3-sulfate) PMID:29752999; IDA (has input estrone 3-sulfate) PMID:29871943; 1 more
- TRPM4 (transient receptor potential cation channel subfamily M member 4): involved in, IDA PMID:29211723; IEA
- ABCC9 (ATP binding cassette subfamily C member 9): involved in, TAS; IEA; ISS (has input rubidium(1+))
- SLC22A6 (solute carrier family 22 member 6): involved in, IDA PMID:10049739; IMP (occurs in proximal tubule) PMID:22169006; IDA PMID:9950961; TAS; 2 more
- HTR3B (5-hydroxytryptamine receptor 3B): involved in, IDA PMID:17392525
- SLC17A3 (solute carrier family 17 member 3): involved in, IDA PMID:20810651; IEA
- ABCA2 (ATP binding cassette subfamily A member 2): involved in, NAS PMID:7766993; IEA
- SLC19A1 (solute carrier family 19 member 1): involved in, ISS (has input methyltetrahydrofolate; has target end location retinal blood vessel endothelial cell; has target start location external side of plasma membrane; has target end location cytoplasmic side of plasma membrane); IEA
- RALBP1 (ralA binding protein 1): involved in, IDA (has input S-(2,4-dinitrophenyl)glutathione) PMID:10924126; IDA (occurs in erythrocyte) PMID:11437348
- ABCB5 (ATP binding cassette subfamily B member 5): involved in, IDA PMID:12960149; TAS; IEA; IBA
- CACNA1H (calcium voltage-gated channel subunit alpha1 H): involved in, IDA PMID:27149520; IEA
- KCNJ11 (potassium inwardly rectifying channel subfamily J member 11): involved in, ISS (has input rubidium(1+))
- RHAG (Rh associated glycoprotein): involved in, IDA PMID:18931342
- SLC39A14 (solute carrier family 39 member 14): involved in, IEA; ISS
- GJB2 (gap junction protein beta 2): involved in, IDA PMID:12767933
- SLCO1C1 (solute carrier organic anion transporter family member 1C1): involved in, IDA (has input thyroxine; has input bromosulfophthalein; has input 3,3',5'-triiodo-L-thyronine) PMID:12351693; IDA (has input thyroxine sulfate; has input thyroxine) PMID:18566113; IEA
- SLC22A1 (solute carrier family 22 member 1): involved in, IDA PMID:11408531; IDA PMID:15389554; IMP (has target start location external side of plasma membrane; has target end location cytoplasmic side of plasma membrane; occurs in brain microvascular endothelial cell; has input 1-methyl-4-phenyl-1,2,3,6-tetrahydropyridine; part of cellular detoxification) PMID:20477935; IDA (has target start location external side of plasma membrane; has target end location cytoplasmic side of plasma membrane; has input N-methyl-4-phenylpyridinium; part of cellular detoxification) PMID:22806583; 6 more
- SLC47A1 (solute carrier family 47 member 1): involved in, IDA PMID:16330770; IDA PMID:17509534; IEA; IBA
- SLCO1B3 (solute carrier organic anion transporter family member 1B3): involved in, TAS PMID:10779507; IEA
- SLC22A2 (solute carrier family 22 member 2): acts upstream of or within, IDA PMID:16024787 | involved in, IMP (has target start location external side of plasma membrane; has target end location cytoplasmic side of plasma membrane; occurs in brain microvascular endothelial cell; has input 1-methyl-4-phenyl-1,2,3,6-tetrahydropyridine; part of cellular detoxification) PMID:20477935; IDA (has target start location external side of plasma membrane; has target end location cytoplasmic side of plasma membrane; has input N-methyl-4-phenylpyridinium; part of cellular detoxification) PMID:22806583; IMP (has input N-methyl-4-phenylpyridinium; has target start location external side of plasma membrane; has target end location cytoplasmic side of plasma membrane) PMID:23864433; IDA (has target start location external side of plasma membrane; has target end location cytoplasmic side of plasma membrane; has input N-methyl-4-phenylpyridinium; part of cellular detoxification; part of xenobiotic transport) PMID:24291757; 3 more
- SLC22A11 (solute carrier family 22 member 11): involved in, IDA PMID:10660625; IDA PMID:15291761; TAS; IEA; 1 more
- HTR3A (5-hydroxytryptamine receptor 3A): involved in, IDA PMID:17392525; IEA
- KCNJ8 (potassium inwardly rectifying channel subfamily J member 8): involved in, ISS (has input rubidium(1+)); IEA
- GJB6 (gap junction protein beta 6): involved in, IDA PMID:12767933
- GJB7 (gap junction protein beta 7): involved in, IDA PMID:12064583
- P2RX3 (purinergic receptor P2X 3): involved in, IDA PMID:27626375
- SLCO1B1 (solute carrier organic anion transporter family member 1B1): involved in, TAS PMID:10358072; IEA
- SLCO3A1 (solute carrier organic anion transporter family member 3A1): involved in, IDA PMID:36120371; IEA
- SLC44A2 (solute carrier family 44 member 2 (CTL2 blood group)): involved in, IDA PMID:20410607; IEA; IBA
- HTR3D (5-hydroxytryptamine receptor 3D): involved in, IDA PMID:17392525

Genes annotated directly: involved in, IEA (428):
SLC2A14, SLC45A1, SLC25A42, SLC22A13, MFSD1, SLC9A4, SLC30A8, CLCN1, SLC17A7, SLC25A31, SLC67A2, SLC5A10, SLC51A, CLCN2, KCNH2, GJB5, SLC71A2, SLC60A1, SLC30A5, KCNH8, SV2B, SLC45A3, SLC5A9, KCND2, SLC7A6,
TRPM1, SLC37A4, GSDMA, SLC30A2, FLVCR2, ABCA3, SCN10A, GJD4, CACNA1F, SVOP, KCNU1, C9, SLC26A2, SVOPL, SLC45A4, SLC16A5, SLC17A6, SLC2A3, SPNS3, TPTE2, SCN7A, SLC25A30, TMEM184C, ABCA5, BCL2A1,
SLC25A24, CACNA1A, SLC71A3P, SLC25A22, KCNV2, SLC7A13, SV2C, SLC9D1, KCNQ4, TRPM2, SLC16A2, SLC30A1, SLC44A4, SLC5A11, SLC39A1, SLC39A7, AQP1, SLC25A5, CNGA2, SLC30A10, KCNS3, ABCA6, SLC2A4, CATSPER2, LRP6,
KCNH6, SLC26A10P, SLC25A47, ABCA12, AQP9, SLC25A43, KCNA1, BCL2L2, SLC16A11, ABCA13, HCN2, SLC30A9, SLC39A13, AQP7, SLC5A7, CNGB1, AQP7B, AQP5, SLC25A6, GSDMB, TRPA1, SLC9A7, CLCN4, ITPR3, TRPC4,
VDAC3, KCNV1, SLC9A5, GJC3, SLC16A9, C8G, SLC25A18, BCL2, SLC25A17, SLCO1B3-SLCO1B7, TOMM40L, KCNAB1, CNGA3, FLVCR1, SLC8A2, SLC7A7, SLC49A3, KCNA2, SLC11A2, SLC9C1, GJA8, SLC24A4, SLC2A5, AQP4, SLC2A9,
TRPV2, CACNA1B, GJA1, HCN1, SLC5A4, ATP1B4, AQP2, SPNS2, SLC35B4, AQP12B, SLC12A7, KCNH1, GJC1, SLC24A5, SFXN4, SLC17A9, AQP6, MMGT1, SLC5A2, CLCN5, SLC15A2, CNNM1, GJC2, SLC51B, SLC8A3,
CNNM3, MPV17, AQP11, KCNC1, CALHM6, SLC9A2, SLC15A1, TRPV6, GJB1, SLC30A4, CATSPER3, SLC25A12, SLC22A23, SLC25A19, SLC7A4, ABCD2, HVCN1, SLC39A9, SLC17A8, HCN3, SLC16A4, SLC16A3, KCNG1, SLC33A2, C5,
SLC16A6, CALHM3, ABCD3, SLC49A4, TMEM266, SLC7A9, CNGA4, CACNA1I, SLC18A3, SLC7A8, SLC18A1, SLC35F1, SPNS1, GPR155, ITPR2, CLCN3, SLC25A44, SLC30A6, KCNH7, SLC8A1, SLC24A3, ATP8B1, SLC26A1, CLCNKB, KCNA6,
SLC16A12, SLC25A11, SLC39A10, SLCO4C1, KCNH3, KCNC4, SLC16A8, ABCA9, SLC39A11, SLC35B1, SLC2A1, CNGB3, SLC39A2, SLC24A1, KCNB1, SLC12A5, SLC16A7, SLC9A6, CLCNKA, SLC26A8, MFSD8, SLC9A1, SLC9C2, SCN11A, SLC5A6,
SLC2A8, SFXN5, SLC37A2, SLC23A3, GJA10, SLC2A11, UCP1, SLC12A8, CNGA1, MPEG1, SCN2A, SLCO4A1, SCN3A, SLC16A1, ABCA1, TMEM184B, SLC9A3, SLC12A3, KCNQ5, SLC25A21, TRPM3, SLC22A5, SLC43A1, BOK, CACNA1C,
SLC12A9, KCNMA1, KCNG2, SLC17A1, CYB561D1, CATSPER1, SLC12A4, KCNA10, GJA9, SLC39A8, KCNQ2, SLC25A13, C8B, SLC2A10, SLC46A3, AQP10, HCN4, SLCO5A1, SLC7A14, SLC71A1, SLC10A4, SLC22A14, SLC39A12, SLC25A25, SLC35F6,
SLC26A5, GJE1, SLC7A11, CLCN6, RYR3, SLC60A2, SCN5A, SLC17A4, SCN4A, TOMM40, SLC16A14, CACNA1G, TRPM5, KCNA4, KCND3, MCL1, SLC22A15, SLC2A7, SLC24A2, TRPV4, GJD2, SLCO1B7, SLC25A40, BCL2L10, SLC9A9,
C7, SLC17A2, ADAMTS8, SLC22A17, RYR1, KCNA3, SLC39A4, GJA5, ABCB10, SLC45A2, GSDMD, SLC25A45, GJB4, SLC37A1, CATSPER4, SLC12A6, SLC23A2, GJD3, PANX3, SLC5A1, KCNS1, VDAC1, MIP, TRPC5, SLC7A2,
A0ABB0MV19, CACNA1S, CDH17, SLC2A12, SLC2A2, GJA3, SLC25A27, KCNF1, TPCN1, KCNQ3, SLC8B1, TMEM184A, SLC25A41, SLC16A10, KCND1, CACNA1E, SLC7A3, KCNC3, SCN9A, C6, SLC16A13, SLC25A4, SLC15A3, KCNS2, ABCA10,
SLC12A2, SLC25A48, SLC7A1, C8A, SLCO6A1, UCP3, SCN1A, SLC22A31, SLC39A3, TPCN2, AQP8, KCNG4, ABCD1, SLC75A1, SFXN2, SLC39A5, GSDMC, SLC7A5, CACNA1D, CLDN17, SLC39A6, SLC12A1, SLC5A3, CYB561A3, SV2A,
KCNA5, SCN8A, SFXN3, SLC25A14, RYR2, SLC7A10, SLC18B1, KCNG3, TPTE, AQP3, SLC30A3, KCNH5, VDAC2, KCNC2, CALHM1, OCA2, SLC25A23, ABCA7, UCP2, TRPV1, GJB3, SLCO2A1, SLC30A7, TRPV5, SLC18A2,
GSDME, KCNB2, SLC25A36, AQP12A, KCNQ1, PANX2, SLC37A3, SLC40A1, SLC25A29, KCNH4, SLC9A8, SLC43A2, CLCN7, SLC15A4, SLC22A4, SLC7A5P2, CYB561, CYB561D2, KCNA7, NALCN, SLC35F2, BCL2L1, ITPR1, SLC25A16, SLC23A1,
GJA4, SFXN1, SLC7A5P1

Genes annotated directly: involved in, IBA (24):
- SLC4A8 (solute carrier family 4 member 8)
- SLC4A10 (solute carrier family 4 member 10)
- SLC4A2 (solute carrier family 4 member 2)
- ABCG8 (ATP binding cassette subfamily G member 8)
- ABCG4 (ATP binding cassette subfamily G member 4)
- SLC35A4 (solute carrier family 35 member A4)
- SLC4A11 (solute carrier family 4 member 11)
- SLC35A3 (solute carrier family 35 member A3)
- MFSD2B (MFSD2 lysolipid transporter B, sphingolipid)
- SLC35A5 (solute carrier family 35 member A5)
- SLC4A1 (solute carrier family 4 member 1 (Diego blood group))
- SLC4A3 (solute carrier family 4 member 3)
- SLC35E4 (solute carrier family 35 member E4)
- SLC35E2B (solute carrier family 35 member E2B)
- MFSD2A (MFSD2 lysolipid transporter A, lysophospholipid)
- ABCG5 (ATP binding cassette subfamily G member 5)
- SLC35E2A (solute carrier family 35 member E2A (pseudogene))
- SLC35E1 (solute carrier family 35 member E1)
- ATP13A1 (ATPase 13A1)
- SLC35E3 (solute carrier family 35 member E3)
- SLC4A9 (solute carrier family 4 member 9)
- SLC4A7 (solute carrier family 4 member 7)
- SLC35D3 (solute carrier family 35 member D3)
- SLC4A5 (solute carrier family 4 member 5)

Genes annotated directly: involved in, IEA; IBA (27):
- ABCG1 (ATP binding cassette subfamily G member 1)
- ABCB11 (ATP binding cassette subfamily B member 11)
- SLC9B2 (solute carrier family 9 member B2)
- SLC2A6 (solute carrier family 2 member 6)
- SLC22A10 (solute carrier family 22 member 10 (gene/pseudogene))
- SLC9B1 (solute carrier family 9 member B1)
- ABCB9 (ATP binding cassette subfamily B member 9)
- ABCC12 (ATP binding cassette subfamily C member 12)
- SLC22A25 (solute carrier family 22 member 25)
- ABCB6 (ATP binding cassette subfamily B member 6 (LAN blood group))
- SLC44A3 (solute carrier family 44 member 3)
- SLC2A13 (solute carrier family 2 member 13)
- SLC35B2 (solute carrier family 35 member B2)
- SLC44A5 (solute carrier family 44 member 5)
- ABCB7 (ATP binding cassette subfamily B member 7)
- SLC9B1P1 (solute carrier family 9 member B1 pseudogene 1)
- SLC25A32 (solute carrier family 25 member 32)
- TAP2 (transporter 2, ATP binding cassette subfamily B member)
- SLC46A2 (solute carrier family 46 member 2)
- SLC22A24 (solute carrier family 22 member 24)
- SLC22A20P (solute carrier family 22 member 20, pseudogene)
- SLC46A1 (solute carrier family 46 member 1)
- TAP1 (transporter 1, ATP binding cassette subfamily B member)
- SLC15A5 (solute carrier family 15 member 5)
- SLC22A9 (solute carrier family 22 member 9)
- SLC35B3 (solute carrier family 35 member B3)
- ABCB8 (ATP binding cassette subfamily B member 8)

Genes annotated directly: involved in, TAS (10):
RNF185, TUSC3, SLC66A1, ANKH, NIPA1, SLC33A1, CTNS, RNF5, MAGT1, MRS2

Genes annotated directly: involved in, TAS; IEA; IBA (10):
ABCC3, SLC22A8, ABCC5, ABCC6, ABCC4, ABCC10, SLC22A12, SLC13A4, SLC13A5, ABCC2

Genes annotated directly: involved in, TAS; IEA (21):
- SLC25A1 (solute carrier family 25 member 1)
- ABCA8 (ATP binding cassette subfamily A member 8)
- ABCB1 (ATP binding cassette subfamily B member 1)
- SLC26A6 (solute carrier family 26 member 6)
- SLC26A9 (solute carrier family 26 member 9)
- SLC13A1 (solute carrier family 13 member 1)
- ABCC1 (ATP binding cassette subfamily C member 1 (ABCC1 blood group))
- ABCB4 (ATP binding cassette subfamily B member 4)
- SLC5A8 (solute carrier family 5 member 8)
- SLC26A7 (solute carrier family 26 member 7)
- SLC26A3 (solute carrier family 26 member 3)
- SLC17A5 (solute carrier family 17 member 5)
- SLC13A3 (solute carrier family 13 member 3)
- SLC25A10 (solute carrier family 25 member 10)
- SLC5A12 (solute carrier family 5 member 12)
- SLC13A2 (solute carrier family 13 member 2)
- SLC26A11 (solute carrier family 26 member 11)
- SLC26A4 (solute carrier family 26 member 4)
- SLC5A5 (solute carrier family 5 member 5)
- ABCA4 (ATP binding cassette subfamily A member 4)
- CFTR (CF transmembrane conductance regulator)

Shown not to apply (1):
- ATP1B4 : involved in, IDA PMID:17592128

Complexes and other annotated entities (22):
- 5-hydroxytryptamine-3A receptor complex: involved in, IDA PMID:17392525
- 5-hydroxytryptamine-3A/B receptor complex: involved in, IDA PMID:17392525
- 5-hydroxytryptamine-3A/C receptor complex: involved in, IDA PMID:17392525
- 5-hydroxytryptamine-3A/D receptor complex: involved in, IDA PMID:17392525
- 5-hydroxytryptamine-3A/E receptor complex: involved in, IDA PMID:17392525
- ABCB10 (ATP binding cassette subfamily B member 10)
- CatSpermasome complex: involved in, IEA
- Inward rectifying potassium channel complex, Kir6.2-SUR2A: involved in, ISS (has input rubidium(1+))
- ZNT1 proton-coupled zinc antiporter homodimer: involved in, IEA
- ZNT1-ZNT2 proton-coupled zinc antiporter complex: involved in, IEA
- ZNT1-ZNT3 proton-coupled zinc antiporter complex: involved in, IEA
- ZNT1-ZNT4 proton-coupled zinc antiporter complex: involved in, IEA
- ZNT2 proton-coupled zinc antiporter homodimer: involved in, IEA
- ZNT2-ZNT10 proton-coupled zinc antiporter complex: involved in, IEA
- ZNT2-ZNT3 proton-coupled zinc antiporter complex: involved in, IEA
- ZNT2-ZNT4 proton-coupled zinc antiporter complex: involved in, IEA
- ZNT3 proton-coupled zinc antiporter homodimer: involved in, IEA
- ZNT3-ZNT10 proton-coupled zinc antiporter complex: involved in, IEA
- ZNT4 proton-coupled zinc antiporter homodimer: involved in, IEA
- ZNT4-ZNT10 proton-coupled zinc antiporter complex: involved in, IEA
- ZNT7 proton-coupled zinc antiporter complex: involved in, IEA
- ZNT8 proton-coupled zinc antiporter homodimer: involved in, IEA
